# PMC3865857 F2

Organism: Homo sapiens
Source: Enrichr library PFOCR Pathways 2023
Set type: genes read from a pathway figure of a published paper
Resource: https://pfocr.wikipathways.org/

Genes (19):
PTGDR PTGER1 PTGDS PTGES PTGES3 PTGIS PGF PTGS1 PTGER3 PTGFR TBXA2R PTGIR PTGER4 TBXAS1 PGD HPGDS PTGS2 PTGES2 PTGER2

Study: PMC3865857
